Snhg1
Mus musculus, miEAA, NPInter mature

microRNAs (24):
- mmu-miR-1896
- mmu-miR-122-5p
- mmu-miR-669h-3p
- mmu-miR-148b-3p
- mmu-miR-1907
- mmu-miR-582-3p
- mmu-miR-497a-5p
- mmu-miR-376b-3p
- mmu-miR-710
- mmu-miR-568
- mmu-miR-29b-1-5p
- mmu-miR-124-3p
- mmu-miR-466f-3p
- mmu-miR-107-3p
- mmu-miR-410-3p
- mmu-miR-15a-3p
- mmu-miR-103-3p
- mmu-miR-467f
- mmu-miR-421-3p
- mmu-miR-9-3p
- mmu-miR-335-3p
- mmu-miR-669f-3p
- mmu-miR-21a-3p
- mmu-miR-217-5p
